autosomal recessive nonsyndromic deafness 22
Mus musculus, Alliance of Genome Resources disease annotations

An autosomal recessive nonsyndromic deafness that is characterized by prelingual onset with severe to profound, stable hearing loss and has material basis in mutation in the OTOA gene on chromosome 16p12.

Identifier: DOID:0110480
Synonyms: autosomal recessive deafness 22; autosomal recessive nonsyndromic hearing loss 22; DFNB22; OTOA-related condition; OTOA-RELATED DISORDERS
Parent terms: is a autosomal recessive nonsyndromic deafness
Evidence codes: IEA electronic annotation; TAS traceable author statement

Associated genes (1):
- Otoa (otoancorin): implicated, TAS (Otoa<tm1Gpr>) PMID:23129639 | implicated via orthology, IEA based on OTOA (Hsa)
